# regulation of lymphoid progenitor cell differentiation

Organism: Sus scrofa
Source: Gene Ontology annotations
Aspect: biological process
Evidence codes: IEA electronic annotation

Any process that modulates the frequency, rate or extent of lymphoid progenitor cell differentiation.

Genes annotated directly (1):
- ANKLE1 (ankyrin repeat and LEM domain containing 1): involved in, IEA

Further genes annotated to more specific terms (5):
- ZBTB1 (zinc finger and BTB domain containing 1)
- ZNHIT1 (zinc finger HIT-type containing 1)
- PCID2 (PCI domain containing 2)
- NOTCH1 (notch receptor 1)
- HES1 (hes family bHLH transcription factor 1)

Identifier: GO:1905456
Parent terms: is a regulation of hematopoietic progenitor cell differentiation
Regulates: regulates lymphoid progenitor cell differentiation
Child terms with annotated genes: negative regulation of lymphoid progenitor cell differentiation (3); positive regulation of lymphoid progenitor cell differentiation (2); regulation of pro-T cell differentiation (1); regulation of pro-B cell differentiation (2)
